Phenotype: gut
Organism: Danio rerio
Source: ZFIN single-gene phenotypes, by affected structure or process (part 1 of 2)
Aspect: zebrafish anatomy
The alimentary or digestive tract, and associated organs.
Identifier: ZFA:0000112
Synonyms: alimentary canal; enteric tract; gut tube
Parent terms: is a anatomical entity; is a anatomical group; part of digestive system
Child terms with annotated genes: proctodeum (11); esophagus (11); enteric nervous system (58); stomodeum (4); enteric musculature (1); intestine (233); gut epithelium (84); cloaca (31); gut endothelial cell (3)

Genes whose perturbation gives this phenotype (352):
- abce1: (quality) abce1<hi2453Tg> ZDB-PUB-060503-2; (hypoplastic) abce1<hi2453Tg/hi2453Tg> ZDB-PUB-040708-1
- abhd11: (hypoplastic) abhd11<hi3305Tg/hi3305Tg> ZDB-PUB-040708-1; (quality) abhd11<hi3305Tg> ZDB-PUB-060503-2
- acss2: (enteric neuron decreased amount) AB + MO1-acss2 ZDB-PUB-190411-10
- actl6a: (hypoplastic) actl6a<hi1072Tg/hi1072Tg> ZDB-PUB-040708-1
- adss2l (adenylosuccinate synthase 2, like): (hypoplastic) adssl<hi1433Tg/hi1433Tg> ZDB-PUB-040708-1
- ahctf1: (quality) ahctf1<ti262c/ti262c> ZDB-PUB-060503-2
- airim: (hypoplastic) airim<hi572Tg/hi572Tg> ZDB-PUB-040708-1; (quality) airim<hi2677dTg> ZDB-PUB-060503-2; (quality) airim<hi572Tg> ZDB-PUB-060503-2
- ap1m2: (deformed) WT + MO1-ap1m2 ZDB-PUB-100726-21
- apc: (decreased amount) apc<hu745/hu745> ZDB-PUB-170412-6; (decreased amount) TU + MO3-apc ZDB-PUB-170412-6; (deformed) apc<hu745/hu745> ZDB-PUB-031014-8
- arl6ip1: (morphology) AB + MO2-arl6ip1 ZDB-PUB-090105-14; (morphology) AB + MO1-arl6ip1 ZDB-PUB-090105-14
- atp1a1a.1: (quality) atp1a1a.1<m883/m883> ZDB-PUB-060503-2
- atp1a2a: (mislocalised) TL + MO2-atp1a2a ZDB-PUB-070504-2; (mislocalised) TL + MO1-atp1a2a ZDB-PUB-070504-2
- atp5po: (hypoplastic) atp5po<hi3619Tg/hi3619Tg> ZDB-PUB-040708-1; (quality) atp5po<hi3619Tg> ZDB-PUB-060503-2
- atp6ap1b: (quality) atp6ap1b<hi112Tg> ZDB-PUB-060503-2; (hypoplastic) atp6ap1b<hi112Tg/hi112Tg> ZDB-PUB-040708-1
- atp6ap2: (quality) atp6ap2<hi3681Tg> ZDB-PUB-060503-2; (hypoplastic) atp6ap2<hi3681Tg/hi3681Tg> ZDB-PUB-040708-1
- atp6v0ca: (hypoplastic) atp6v0ca<hi1207Tg/hi1207Tg> ZDB-PUB-040708-1; (decreased size) atp6v0ca<hi1207Tg/hi1207Tg> ZDB-PUB-080826-21
- atp6v0d1: (hypoplastic) atp6v0d1<hi2188bTg/hi2188bTg> ZDB-PUB-040708-1; (quality) atp6v0d1<hi2188bTg> ZDB-PUB-060503-2
- atp6v1e1b: (hypoplastic) atp6v1e1b<hi577aTg/hi577aTg> ZDB-PUB-040708-1
- atp6v1f: (quality) atp6v1f<hi1988Tg> ZDB-PUB-060503-2; (hypoplastic) atp6v1f<hi1988Tg/hi1988Tg> ZDB-PUB-040708-1
- atp6v1h: (hypoplastic) atp6v1h<hi923Tg/hi923Tg> ZDB-PUB-040708-1; (decreased size) atp6v1h<hi923Tg/hi923Tg> ZDB-PUB-080826-21
- bdd: (quality) bdd<cm6> ZDB-PUB-060503-2
- bmp4: (decreased curvature) WT + MO3-bmp4 ZDB-PUB-070409-7; (immature) TL + MO1-bmp4 ZDB-PUB-120529-11
- brd2a: (decreased distribution) AB + MO3-brd2a ZDB-PUB-170528-4
- byp: (morphology) byp<tu244c/tu244c> ZDB-PUB-970210-25; (quality) byp<tn209/tn209> ZDB-PUB-060503-2; (quality) byp<tu244c/tu244c> ZDB-PUB-060503-2; 1 more
- bysl: (hypoplastic) bysl<hi3351Tg/hi3351Tg> ZDB-PUB-040708-1; (quality) bysl<hi3351Tg> ZDB-PUB-060503-2
- cad (carbamoyl-phosphate synthetase 2, aspartate transcarbamylase, and dihydroorotase): (quality) cad<hi2694Tg> ZDB-PUB-060503-2; (hypoplastic) cad<hi2694Tg/hi2694Tg> ZDB-PUB-040708-1
- cars1: (quality) cars1<sa964/sa964> (TL) ZDB-PUB-120207-1
- casp9: (edematous) WT + MO1-casp9 ZDB-PUB-120409-12
- ccm2: (hypoplastic) ccm2<hi296aTg/hi296aTg> ZDB-PUB-040708-1; (quality) ccm2<hi296aTg> ZDB-PUB-060503-2
- ccna2: (hypoplastic) ccna2<hi2696Tg/hi2696Tg> ZDB-PUB-040708-1; (quality) ccna2<hi3594aTg> ZDB-PUB-060503-2
- cct2: (hypoplastic) cct2<hi642Tg/hi642Tg> ZDB-PUB-040708-1
- cct3: (hypoplastic) cct3<hi383aTg/hi383aTg> ZDB-PUB-040708-1
- cct5: (hypoplastic) cct5<hi2972bTg/hi2972bTg> ZDB-PUB-040708-1; (quality) cct5<hi2972bTg> ZDB-PUB-060503-2
- cct7: (hypoplastic) cct7<hi800aTg/hi800aTg> ZDB-PUB-040708-1
- cdc37: (hypoplastic) cdc37<hi2062Tg/hi2062Tg> ZDB-PUB-040708-1; (quality) cdc37<hi2062Tg> ZDB-PUB-060503-2
- cdipt: (quality) cdipt<hi559Tg> ZDB-PUB-060503-2; (hypoplastic) cdipt<hi559Tg/hi559Tg> ZDB-PUB-040708-1
- cdx1b: (decreased thickness) WT + MO2-cdx1b ZDB-PUB-080924-3
- celf1: (shape) ha01Tg + MO1-celf1 + MO2-celf1 ZDB-PUB-130906-3; (malformed) ha01Tg + MO1-celf1 + MO2-celf1 ZDB-PUB-130906-3
- cep55l: (morphology) cep55l<e48/e48> ZDB-PUB-150211-5
- cfap298: (quality) cfap298<hi3764Tg> ZDB-PUB-060503-2; (hypoplastic) cfap298<hi3764Tg/hi3764Tg> ZDB-PUB-040708-1
- cfap53: (determination of digestive tract left/right asymmetry decreased process quality) cfap53<hu10478/hu10478> ZDB-PUB-151105-3
- chd8: (has fewer parts of type enteric neuron) WT + MO3-chd8 ZDB-PUB-140708-2; (neutrophil increased amount) chd8<sa19827/+> (AB) ZDB-PUB-221115-77; (has fewer parts of type enteric neuron) WT + MO4-chd8 ZDB-PUB-140708-2
- chm: (edematous) chm<ru848/ru848> ZDB-PUB-160623-6
- chmp6b: (hypoplastic) chmp6b<hi3017Tg/hi3017Tg> ZDB-PUB-040708-1; (quality) chmp6b<hi3017Tg> ZDB-PUB-060503-2
- clint1a (clathrin interactor 1a): (hypoplastic) clint1a<hi1520Tg/hi1520Tg> ZDB-PUB-040708-1; (quality) clint1a<hi2558Tg> ZDB-PUB-060503-2; (quality) clint1a<hi1520Tg> ZDB-PUB-060503-2; 1 more
- clmpa: (morphology) WT + MO3-clmpa ZDB-PUB-120105-13
- cltca: (hypoplastic) cltca<hi2462Tg/hi2462Tg> ZDB-PUB-040708-1; (quality) cltca<hi2462Tg> ZDB-PUB-060503-2
- cnot1: (hypoplastic) cnot1<hi4201bTg/hi4201bTg> ZDB-PUB-040708-1; (quality) cnot1<hi4201bTg> ZDB-PUB-060503-2; (decreased size) cnot1<hi4201bTg/hi4201bTg> ZDB-PUB-080826-21
- cnot3a: (decreased amount) TU + MO1-cnot3a ZDB-PUB-190625-5
- copz1: (hypoplastic) copz1<hi528Tg/hi528Tg> ZDB-PUB-040708-1
- cox5aa: (decreased size) WT + MO1-cox5aa ZDB-PUB-070907-25
- cox5ab: (decreased size) WT + MO1-cox5ab ZDB-PUB-070907-25
- cpsf1: (hypoplastic) cpsf1<hi2675Tg/hi2675Tg> ZDB-PUB-040708-1; (quality) cpsf1<hi2675Tg> ZDB-PUB-060503-2
- cpsf3: (quality) cpsf3<hi2666Tg> ZDB-PUB-060503-2; (hypoplastic) cpsf3<hi2666Tg/hi2666Tg> ZDB-PUB-040708-1
- cpsf4: (quality) cpsf4<hi1364bTg> ZDB-PUB-060503-2; (hypoplastic) cpsf4<hi1364bTg/hi1364bTg> ZDB-PUB-040708-1; (hypoplastic) cpsf4<hi1Tg/hi1Tg> ZDB-PUB-040708-1
- cse1l: (swollen) WT + MO1-cse1l ZDB-PUB-101018-11; (swollen) cse1l<s866/s866> ZDB-PUB-101018-11; (swollen) cse1l<s866/s866>; kca66Tg ZDB-PUB-101018-11
- cstf3: (quality) cstf3<hi2908Tg> ZDB-PUB-060503-2; (hypoplastic) cstf3<hi2908Tg/hi2908Tg> ZDB-PUB-040708-1
- ctcf: (quality) ctcf<hi870Tg> ZDB-PUB-060503-2
- ctdp1: (hypoplastic) ctdp1<hi998Tg/hi998Tg> ZDB-PUB-040708-1; (quality) ctdp1<hi998Tg> ZDB-PUB-060503-2
- cwc25: (hypoplastic) cwc25<hi1858aTg/hi1858aTg> ZDB-PUB-040708-1
- cwf19l2: (quality) cwf19l2<hi1537Tg> ZDB-PUB-060503-2
- cxcr4a: (morphology) WT + MO5-cxcr4a ZDB-PUB-080630-12; (bifurcated) ha01Tg + MO6-cxcr4a ZDB-PUB-080630-12; (morphology) WT + MO6-cxcr4a ZDB-PUB-080630-12; 1 more
- dcaf7: (hypoplastic) dcaf7<hi3812Tg/hi3812Tg> ZDB-PUB-060616-39; (quality) dcaf7<hi3812Tg> ZDB-PUB-060503-2; (hypoplastic) dcaf7<hi3812Tg/hi3812Tg> ZDB-PUB-040708-1
- ddx18: (hypoplastic) ddx18<hi1727Tg/hi1727Tg> ZDB-PUB-040708-1; (quality) ddx18<hi1727Tg> ZDB-PUB-060503-2
- ddx27: (quality) ddx27<hi1086aTg> ZDB-PUB-060503-2; (hypoplastic) ddx27<hi1086aTg/hi1086aTg> ZDB-PUB-040708-1
- ddx46: (quality) ddx46<hi2137Tg> ZDB-PUB-060503-2
- ddx51: (quality) ddx51<hi2161Tg> ZDB-PUB-060503-2; (quality) ddx51<hi2289Tg> ZDB-PUB-060503-2; (hypoplastic) ddx51<hi2289Tg/hi2289Tg> ZDB-PUB-040708-1
- ddx54: (hypoplastic) ddx54<hi1447Tg/hi1447Tg> ZDB-PUB-040708-1
- ddx55: (hypoplastic) ddx55<hi215Tg/hi215Tg> ZDB-PUB-040708-1
- dhx15: (decreased amount) dhx15<zf3775/zf3775> (AB) ZDB-PUB-230213-23
- dkc1: (undifferentiated) dkc1<elu1/elu1> (TU) ZDB-PUB-200620-13
- dld: (mislocalised) dld<tr233/tr233> ZDB-PUB-101011-17; (morphology) dld<tr233/tr233> ZDB-PUB-970210-13; (quality) dld<tr233/tr233> ZDB-PUB-060503-2
- dll4: (blood vasculature increased amount) dll4<j16e1/j16e1>; y1Tg ZDB-PUB-070210-29
- dlst: (quality) dlst<hi1903cTg> ZDB-PUB-060503-2; (hypoplastic) dlst<hi1903cTg/hi1903cTg> ZDB-PUB-040708-1
- dmap1: (quality) dmap1<hi3721Tg> ZDB-PUB-060503-2; (hypoplastic) dmap1<hi3721Tg/hi3721Tg> ZDB-PUB-040708-1
- dnaaf1: (spatial pattern) dnaaf1<tm317b/tm317b> ZDB-PUB-240804-1
- dnmbp: (edematous) WT + MO1-dnmbp ZDB-PUB-160222-3; (edematous) WT + MO2-dnmbp ZDB-PUB-160222-3
- doy: (edematous) doy<mi234/mi234> ZDB-PUB-070427-17
- dre-mir-462 (microRNA 462): (morphology) AB + MO1-dre-mir-462 ZDB-PUB-200403-150
- dre-mir-731: (morphology) AB + MO1-dre-mir-731 ZDB-PUB-200403-150
- dub: (inverted) twu34Tg + MO1-dub ZDB-PUB-061020-8
- dusp4: (morphology) WT + MO1-dusp4 ZDB-PUB-080826-43
- dync1h1: (quality) dync1h1<hi3684Tg> ZDB-PUB-060503-2
- ednrbb (endothelin receptor type Bb): (enteric neuron decreased amount) AB + MO1-ednrbb ZDB-PUB-190411-10
- eif3d: (quality) eif3d<hi2230Tg> ZDB-PUB-060503-2; (hypoplastic) eif3d<hi2230Tg/hi2230Tg> ZDB-PUB-040708-1
- eif3ea: (quality) eif3ea<hi2470Tg> ZDB-PUB-060503-2; (hypoplastic) eif3ea<hi2470Tg/hi2470Tg> ZDB-PUB-040708-1
- eif4a1a: (hypoplastic) eif4a1a<hi2596Tg/hi2596Tg> ZDB-PUB-040708-1; (quality) eif4a1a<hi2596Tg> ZDB-PUB-060503-2
- eno3: (enteric neuron decreased amount) AB + MO1-eno3 ZDB-PUB-190411-10
- enpp2: (orientation whole organism left-right axis) AB + MO5-enpp2 ZDB-PUB-121102-39
- epb41l5: (decreased size) epb41l5<b781/b781> ZDB-PUB-070726-15
- ercc2: (decreased size) ercc2<whu312/whu312>; sqet33J1Et ZDB-PUB-220907-37; (collapsed) ercc2<whu312/whu312> ZDB-PUB-220907-37
- esco2: (hypoplastic) esco2<hi2865Tg/hi2865Tg> ZDB-PUB-040708-1; (quality) esco2<hi2865Tg> ZDB-PUB-060503-2
- exb: (quality) exb<cm13> ZDB-PUB-060503-2
- exosc4: (hypoplastic) exosc4<hi340bTg/hi340bTg> ZDB-PUB-040708-1; (quality) exosc4<hi340bTg> ZDB-PUB-060503-2
- exosc8: (hypoplastic) exosc8<hi1011Tg/hi1011Tg> ZDB-PUB-040708-1; (quality) exosc8<hi3709Tg> ZDB-PUB-060503-2; (quality) exosc8<hi1011Tg> ZDB-PUB-060503-2
- eya1: (hypoplastic) eya1<hi2933Tg/hi2933Tg> ZDB-PUB-040708-1; (quality) eya1<hi2933Tg> ZDB-PUB-060503-2
- ezh2: (morphology) ezh2<hu5670/hu5670> ZDB-PUB-160506-10; (straight) ezh2<hu5670/hu5670> ZDB-PUB-160506-10
- f10: (hemorrhagic) f10<mi4003/mi4003> ZDB-PUB-170604-2
- fam32a (family with sequence similarity 32 member A): (quality) fam32a<hi3885Tg> ZDB-PUB-060503-2
- fbl: (hypoplastic) fbl<hi2581Tg/hi2581Tg> ZDB-PUB-040708-1; (quality) fbl<hi3580Tg> ZDB-PUB-060503-2; (quality) fbl<hi2581Tg> ZDB-PUB-060503-2
- fech: (quality) fech<tu271/tu271> ZDB-PUB-060503-2
- fen1: (hypoplastic) fen1<hi4026Tg/hi4026Tg> ZDB-PUB-040708-1; (quality) fen1<hi4026Tg> ZDB-PUB-060503-2
- flna: (decreased amount) flna<re33/re33> (TL) ZDB-PUB-220819-11; (increased amount) flna<re33/re33> (TL) ZDB-PUB-220819-11; (decreased ratio whole organism) flna<re33/re33> (TL) ZDB-PUB-220819-11; 10 more
- foxo1a: (anatomical region decreased amount) pd24Tg + MO2-foxo1a ZDB-PUB-170105-5; (anatomical region decreased amount) pd24Tg + MO3-foxo1a ZDB-PUB-170105-5
- fscn1a: (decreased amount) TU + MO1-fscn1a ZDB-PUB-160823-6
- ftt: (increased size) ftt<tft9/tft9> ZDB-PUB-160229-5; (increased size) ftt<tft9/tft9> (AB) ZDB-PUB-110119-23
- furina: (position) furina<hu119/hu119> ZDB-PUB-150217-3
- gata2a: (edematous) gata2a<um307/um307> ZDB-PUB-191001-3; (edematous) gata2a<um27/um27> ZDB-PUB-191001-3
- gata6 (GATA binding protein 6): (immature) TL + MO1-gata6 ZDB-PUB-120529-11; (deformed) WT + MO2-gata6 ZDB-PUB-091023-21
- gins3: (hypoplastic) gins3<hi1241Tg/hi1241Tg> ZDB-PUB-040708-1; (quality) gins3<hi1241Tg> ZDB-PUB-060503-2
- gle1: (quality) gle1<hi4161aTg> ZDB-PUB-060503-2; (hypoplastic) gle1<hi4161aTg/hi4161aTg> ZDB-PUB-040708-1
- gnl3: (hypoplastic) gnl3<hi299Tg/hi299Tg> ZDB-PUB-040708-1; (quality) gnl3<hi299Tg> ZDB-PUB-060503-2
- gnl3l: (quality) gnl3l<hi1437Tg> ZDB-PUB-060503-2; (quality) gnl3l<hi3439Tg> ZDB-PUB-060503-2; (hypoplastic) gnl3l<hi1437Tg/hi1437Tg> ZDB-PUB-040708-1
- gtf3aa (general transcription factor IIIAa): (quality) gtf3aa<hi2487Tg> ZDB-PUB-060503-2; (hypoplastic) gtf3aa<hi2487Tg/hi2487Tg> ZDB-PUB-040708-1
- gtpbp4 (GTP binding protein 4): (hypoplastic) gtpbp4<hi2345Tg/hi2345Tg> ZDB-PUB-040708-1; (quality) gtpbp4<hi2345Tg> ZDB-PUB-060503-2
- hcn4: (peristalsis decreased process quality) WT + MO2-hcn4 ZDB-PUB-200305-10; (peristalsis decreased frequency) WT + MO2-hcn4 ZDB-PUB-200305-10; (peristalsis process quality) WT + MO2-hcn4 ZDB-PUB-200305-10
- hcn4l: (peristalsis decreased process quality) WT + MO1-hcn4l ZDB-PUB-200305-10; (peristalsis process quality) WT + MO1-hcn4l ZDB-PUB-200305-10
- hdac1: (cell increased amount) hdac1<s436/s436>; s854Tg ZDB-PUB-080825-31; (increased width) hdac1<s436/s436>; s854Tg ZDB-PUB-080825-31
- heatr1: (quality) heatr1<hi932Tg> ZDB-PUB-060503-2; (quality) heatr1<hi3028Tg> ZDB-PUB-060503-2; (hypoplastic) heatr1<hi932Tg/hi932Tg> ZDB-PUB-040708-1
- hinfp: (quality) hinfp<hi286Tg> ZDB-PUB-060503-2; (hypoplastic) hinfp<hi286Tg/hi286Tg> ZDB-PUB-040708-1
- hnf1ba: (morphology) hnf1ba<hi2169Tg/hi2169Tg>; gz4Tg ZDB-PUB-070726-15; (morphology) hnf1ba<hi2169Tg/hi2169Tg> ZDB-PUB-080722-19; (hypoplastic) hnf1ba<hi548Tg/hi548Tg> ZDB-PUB-040708-1
- hs3st1l2: (left/right pattern formation process quality) WT + MO1-hs3st1l2 ZDB-PUB-130903-45; (left/right pattern formation process quality) WT + MO2-hs3st1l2 ZDB-PUB-130903-45
- hs3st3l: (left/right pattern formation process quality) WT + MO1-hs3st3l ZDB-PUB-130903-45; (left/right pattern formation process quality) WT + MO2-hs3st3l ZDB-PUB-130903-45
- hspa8: (hypoplastic) hspa8<hi138Tg/hi138Tg> ZDB-PUB-040708-1; (quality) hspa8<hi138Tg> ZDB-PUB-060503-2
- hspa9: (hypoplastic) hspa9<hi2473Tg/hi2473Tg> ZDB-PUB-040708-1; (quality) hspa9<hi3366Tg> ZDB-PUB-060503-2; (quality) hspa9<hi2473Tg> ZDB-PUB-060503-2
- ice1: (quality) ice1<hi3655dTg> ZDB-PUB-060503-2
- ihha: (mesenchyme decreased size) ihha<hu2131/hu2131> ZDB-PUB-110921-30; (neuron absent) ihha<hu2131/hu2131> ZDB-PUB-110921-30
- ikzf5: (mislocalised) WT + MO3-ikzf5 ZDB-PUB-130405-6; (mislocalised) WT + MO1-ikzf5 ZDB-PUB-130405-6
- il10rb: (quality) il10rb<hi3147Tg> ZDB-PUB-060503-2
- irf8: (myeloid cell decreased amount) irf8<st95/st95>; gl22Tg ZDB-PUB-200108-23
- itga9: (edematous) itga9<um267/um267> ZDB-PUB-191001-3
- kars1: (hypoplastic) kars1<hi2586Tg/hi2586Tg> ZDB-PUB-040708-1; (quality) kars1<hi2586Tg> ZDB-PUB-060503-2
- kby: (quality) kby<kc13> ZDB-PUB-060503-2
- kif11: (hypoplastic) kif11<hi486Tg/hi486Tg> ZDB-PUB-040708-1
- kita: (distended) kita<b5/b5> ZDB-PUB-070303-9; (decreased contractility) kita<b5/b5> ZDB-PUB-070303-9
- klf5a: (immature) TL + MO2-klf5a ZDB-PUB-120529-11; (immature) TL + MO3-klf5a ZDB-PUB-120529-11
- klf6a: (decreased size) gz15Tg + MO3-klf6a ZDB-PUB-100504-13
- kri1: (hypoplastic) kri1<hi2155Tg/hi2155Tg> ZDB-PUB-040708-1; (quality) kri1<hi2155Tg> ZDB-PUB-060503-2
- lama5: (basement membrane structure) WT + CRISPR1-lama5 + CRISPR2-lama5 + CRISPR3-lama5 + CRISPR4-lama5 ZDB-PUB-220519-10
- lepr: (increased amount) lepr<sa12953/sa12953> ZDB-PUB-220722-9; (decreased amount) lepr<sa12953/sa12953> ZDB-PUB-220722-9
- lpar1: (edematous) AB + MO1-lpar1 ZDB-PUB-080714-11
- lrba: (morphology) WT + MO3-lrba + MO4-tp53 ZDB-PUB-180331-4; (morphology) WT + MO2-lrba + MO4-tp53 ZDB-PUB-180331-4
- ltv1: (decreased distribution) ltv1<swu54/swu54> (TU) ZDB-PUB-211026-10; (quality) ltv1<hi239Tg> ZDB-PUB-060503-2; (hypoplastic) ltv1<hi239Tg/hi239Tg> ZDB-PUB-040708-1
- mak16: (hypoplastic) mak16<hi1055aTg/hi1055aTg> ZDB-PUB-040708-1
- mars1: (quality) mars1<hi4134Tg> ZDB-PUB-060503-2; (hypoplastic) mars1<hi4134Tg/hi4134Tg> ZDB-PUB-040708-1
- mb: (decreased size) s854Tg + MO1-mb ZDB-PUB-090424-13
- mcm2: (hypoplastic) mcm2<hi1244Tg/hi1244Tg> ZDB-PUB-040708-1
- mcm3 (minichromosome maintenance complex component 3): (hypoplastic) mcm3<hi319Tg/hi319Tg> ZDB-PUB-040708-1
- mcm3ap: (quality) mcm3ap<hi471Tg> ZDB-PUB-060503-2; (hypoplastic) mcm3ap<hi471Tg/hi471Tg> ZDB-PUB-040708-1
- mcm7: (hypoplastic) mcm7<hi1411Tg/hi1411Tg> ZDB-PUB-040708-1; (quality) mcm7<hi3074Tg> ZDB-PUB-060503-2
- mdn1: (quality) mdn1<sa1349/sa1349> (TL) ZDB-PUB-120207-1
- mecp2: (neutrophil increased amount) mecp2<fh232/fh232>; i114Tg ZDB-PUB-171011-7; (morphology) mecp2<fh232/fh232> ZDB-PUB-171011-7; (discolored) mecp2<fh232/fh232> ZDB-PUB-171011-7
- med14: (quality) med14<hi2143Tg> ZDB-PUB-060503-2; (hypoplastic) med14<hi2143Tg/hi2143Tg> ZDB-PUB-040708-1
- med19b: (hypoplastic) med19b<hi1518Tg/hi1518Tg> ZDB-PUB-040708-1; (quality) med19b<hi1642Tg> ZDB-PUB-060503-2; (quality) med19b<hi1518Tg> ZDB-PUB-060503-2
- med29: (hypoplastic) med29<hi428Tg/hi428Tg> ZDB-PUB-040708-1
- meis3: (enteric neuron decreased amount) AB + MO1-meis3 ZDB-PUB-150912-13; (anatomical region has fewer parts of type neural crest cell) ba2Tg + MO1-meis3 ZDB-PUB-150912-13
- mib1: (quality) mib1<ta52b/ta52b> ZDB-PUB-060503-2
- mid1ip1b: (apical side absent) WT + MO1-mid1ip1b ZDB-PUB-180904-2; (apical side lacks parts or has fewer parts of type gut gamma-tubulin complex) WT + MO1-mid1ip1b ZDB-PUB-180904-2; (gamma-tubulin complex absent) WT + MO1-mid1ip1b ZDB-PUB-180904-2; 5 more
- mir145: (immature) WT + MO1-mir145 ZDB-PUB-091023-21; (deformed) WT + MO1-mir145 ZDB-PUB-091023-21; (decreased functionality) TL + MO1-mir145 ZDB-PUB-120529-11; 3 more
- mixl1: (aplastic) mixl1<m425/m425> ZDB-PUB-000616-3
- mpc1 (mitochondrial pyruvate carrier 1): (decreased amount) TU + MO1-mpc1 ZDB-PUB-170412-6; (has fewer parts of type cell) TU + MO1-mpc1 ZDB-PUB-170412-6
- mtor: (decreased size) WT + MO1-mtor ZDB-PUB-070210-1
- mybbp1a: (hypoplastic) mybbp1a<hi1552Tg/hi1552Tg> ZDB-PUB-040708-1; (quality) mybbp1a<hi1552Tg> ZDB-PUB-060503-2
- myh11a: (quality) myh11a<m498/m498> (AB) ZDB-PUB-060503-2
- mylipa: (morphology) mir<tm79d/tm79d> ZDB-PUB-970210-32; (quality) mir<tm79d/tm79d> ZDB-PUB-060503-2
- myo1ca: (edematous) WT + MO2-myo1ca ZDB-PUB-130708-12; (edematous) WT + MO1-myo1ca ZDB-PUB-130708-12
- myo1cb: (edematous) WT + MO2-myo1cb ZDB-PUB-130708-12; (edematous) WT + MO1-myo1cb ZDB-PUB-130708-12
- myo1d: (spatial pattern) myo1d<nce16b/nce16b> ZDB-PUB-240804-1; (left/right pattern formation decreased process quality) myo1d<nce16c/nce16c> ZDB-PUB-240804-1; (determination of digestive tract left/right asymmetry process quality) myo1d<nce16b/nce16b> ZDB-PUB-180518-3; 1 more
- myo5b: (enterocyte decreased amount) myo5b<tt221/tt221>; zf106Tg ZDB-PUB-160809-11
- ncbp2: (hypoplastic) ncbp2<hi1579Tg/hi1579Tg> ZDB-PUB-040708-1
- ndr2: (quality) ndr2<hi2718aTg> ZDB-PUB-060503-2; (hypoplastic) ndr2<hi2718aTg/hi2718aTg> ZDB-PUB-040708-1
- ndufs5: (quality) ndufs5<hi235Tg> ZDB-PUB-060503-2
- nf2b: (quality) nf2b<hi3332Tg> ZDB-PUB-060503-2; (hypoplastic) nf2b<hi3332Tg/hi3332Tg> ZDB-PUB-040708-1
- nfatc1: (edematous) nfatc1<um264/um264> ZDB-PUB-191001-3
- nfyc: (quality) nfyc<hi962Tg> ZDB-PUB-060503-2; (quality) nfyc<hi2019Tg> ZDB-PUB-060503-2; (hypoplastic) nfyc<hi962Tg/hi962Tg> ZDB-PUB-040708-1
- nifk (nucleolar protein interacting with the FHA domain of MKI67): (hypoplastic) nifk<hi1581Tg/hi1581Tg> ZDB-PUB-040708-1
- nkap: (edematous) nkap<zf3216/zf3216> (AB) ZDB-PUB-191008-1; (quality) nkap<hi2991Tg> ZDB-PUB-060503-2; (edematous) AB + CRISPR1-nkap ZDB-PUB-191008-1; 2 more
- nkx1-2a: (lipid droplet decreased amount) nkx1.2la<ouc1005/ouc1005> (AB) ZDB-PUB-240527-12; (lipid droplet decreased distribution) nkx1.2la<ouc1005/ouc1005> (AB) ZDB-PUB-240527-12
- nmd3: (quality) nmd3<hi2570Tg> ZDB-PUB-060503-2
- noc2l: (hypoplastic) noc2l<hi3773Tg/hi3773Tg> ZDB-PUB-040708-1; (quality) noc2l<hi3773Tg> ZDB-PUB-060503-2
- noc3l: (quality) noc3l<hi3783Tg> ZDB-PUB-060503-2; (hypoplastic) noc3l<hi1019Tg/hi1019Tg> ZDB-PUB-040708-1; (quality) noc3l<hi1019Tg> ZDB-PUB-060503-2
